Organism: Homo sapiens
Source: Enrichr library Azimuth 2023
Set type: marker genes of a cell type
Resource: https://azimuth.hubmapconsortium.org/

Genes (9):
AQP3, TUBB2A, ETV1, MEIS2, CARTPT, PPY2P, ID2, PRSS23, GPC5-AS1

Gene set: Pancreas-L1-gamma Islet Cell
